Organism: Homo sapiens
Source: Enrichr library PFOCR Pathways 2023
Set type: genes read from a pathway figure of a published paper
Resource: https://pfocr.wikipathways.org/

Genes (21):
CARM1, CDC25A, CDH1, CDK2, CDK4, CDK6, CUL2, DNMT1, E2F1, E2F4, E2F6, EGFR, FOXM1, H2-T-PS, H2-T23, HLA-E, KDM6A, KDM6B, OGT, PRMT1, STAT3

Set: PMC7820759 F4
Study: PMC7820759
